Organism: Homo sapiens
Source: Harmonizome dataset GeneSigDB Published Gene Signatures
Set type: PubMedID
Association: gene-PubMedID associations by PubMedID of publication reporting gene signature
Measurement: association by data aggregation

Genes (78):
AGPAT1, SLC1A3, GDNF, MYC, SLC34A2, FMO1, NR4A1, SERPINA3, GSTM2, KIF3C, SMPD3, SPEF2, APEX1, AKR1B10, CCN1, CELA1, MGST2, EPHX1, ALDH1A1, ABCG5, DAB1, FLOT1, GNB3, GRIN2C, ABCC4,
CYP1B1, SRPX, APBA2, GHITM, GSTA2, LTB, MX2, TXN, UGT2B7, NQO1, PHF11, UGT2A1, IL7, CYP1A1, LYZ, C6, MRGPRF, ABCC3, NREP, SLC1A2, CCL2, FOS, TSC22D3, CYP17A1, ACP3,
GSR, PSAT1, GLRX, FZD1, GSTA4, KLF10, PCDHA6, SLFN12, EGR1, CST11, HMOX1, AKR7A3, AVPR1A, BTG2, LIMK2, HPX, COMT, GSTM1, CSAD, FCER2, SLC13A3, SQLE, HSPB8, F2R, ME1,
CADPS, GCLC, LIN7A

Gene set: 16611858-FLUSetTable
Study: PMID:16611858
Link: http://genesigdb.org/genesigdb/signaturedetail.jsp?signatureId=16611858-FLUSetTable
